Term: bone remodeling disease
Species: Homo sapiens
Database: DISEASES (Jensen lab), knowledge channel; confidence from 1 to 5
Description: A bone disease that results in formation or resorption abnormalities located in bone.
Identifier: DOID:0080005
Parent terms: is a bone disease
Child terms with annotated genes: bone resorption disease (4); rickets (2); hyperostosis (14); osteosclerosis (19)

Genes annotated directly: confidence 5, MedlinePlus | confidence 4, UniProtKB-KW (10):
- TNFRSF11A (TNF receptor superfamily member 11a)
- LRP5 (LDL receptor related protein 5)
- EXT1 (exostosin glycosyltransferase 1)
- PLEKHM1 (pleckstrin homology and RUN domain containing M1)
- CLCN7 (Cl-/H+ antiporter 7)
- TNFSF11 (TNF superfamily member 11)
- EXT2 (exostosin glycosyltransferase 2)
- OSTM1 (osteoclastogenesis associated transmembrane protein 1)
- CA2 (carbonic anhydrase 2)
- TCIRG1 (T cell immune regulator 1, ATPase H+ transporting V0 subunit a3)

Genes annotated directly: confidence 5, MedlinePlus (10):
ANKH, GJA1, ITGB3, MAP2K1, PFN1, SOST, SQSTM1, TGFB1, TNFRSF11B, ZNF687

Genes annotated directly: confidence 4, UniProtKB-KW (4):
- IKBKG (inhibitor of nuclear factor kappa B kinase regulatory subunit gamma)
- MITF (melanocyte inducing transcription factor)
- SLC4A2 (solute carrier family 4 member 2)
- SNX10 (sorting nexin 10)

Further genes annotated to more specific terms (13):
MMP14, HNRNPA1, ASXL1, VCP, NOTCH2, SH3BP2, COL1A1, CYP2R1, ALX4, LEMD3, CYP27B1, HNRNPA2B1, PHF21A
